Organism: Homo sapiens
Source: Harmonizome dataset HMDB Metabolites of Enzymes
Set type: metabolite
Association: protein-metabolite associations by manual literature curation
Measurement: association by literature curation

Genes (34):
LIPE, APOE, APOA5, LIPA, PNLIP, PNPLA3, PNLIPRP1, MOGAT2, MGLL, P4HB, LPL, LIPC, MTTP, APOA1, SLC27A1, MOGAT3, DGAT1, CPT1B, APOC3, CD36, LIPG, MOGAT1, PNLIPRP2, CPT2, CPT1A,
LIPF, DGAT2, CEL, PLB1, CES1, PNPLA4, CETP, APOB, APOA4

Gene list: TG(20:4(5Z,8Z,11Z,14Z)/22:5(4Z,7Z,10Z,13Z,16Z)/22:4(7Z,10Z,13Z,16Z))
Link: http://www.hmdb.ca/metabolites/HMDB54256
